# metalloexopeptidase activity

Organism: Drosophila melanogaster
Source: Gene Ontology annotations
Aspect: molecular function
Evidence codes: IBA biological aspect of ancestor; IEA electronic annotation

Catalysis of the hydrolysis of a peptide bond not more than three residues from the N- or C-terminus of a polypeptide chain by a mechanism in which water acts as a nucleophile, one or two metal ions hold the water molecule in place, and charged amino acid side chains are ligands for the metal ions.

Genes annotated directly (1):
- und (uninitiated): enables, IBA

Genes annotated directly: enables, IEA (12):
- CG30049 (uncharacterized protein)
- CG13160 (uncharacterized protein)
- CG10081 (uncharacterized protein)
- CG30043 (uncharacterized protein)
- CG10062 (uncharacterized protein)
- CG11961 (uncharacterized protein)
- CG10073 (uncharacterized protein)
- CG33012 (uncharacterized protein)
- CG10051 (uncharacterized protein)
- CG9416 (uncharacterized protein)
- DppIII (Dipeptidyl aminopeptidase III)
- CG30047 (uncharacterized protein)

Further genes annotated to more specific terms (47):
CG8774, Dip-C, CG8539, Nna1, CG9581, CG4678, CG32379, CG11951, CG7653, CG31233, CG8563, CG8564, CG3502, SP1029, CG8560, CG46339, CG3108, CG18585, CG13630, CG4017, CG44837, CG18417, CG4408, CG17633, CG31445,
CG5188, CG32454, CG3097, CG31343, CG8773, CG31019, superdeath, CG32473, CG2915, svr, CG42750, Psa, CG8562, CG42335, CG31198, CG12374, CG6154, ApepP, CG14820, Cndp2, CG7025, grsm

Identifier: GO:0008235
Parent terms: is a metallopeptidase activity; is a exopeptidase activity
Child terms with annotated genes: metallocarboxypeptidase activity (21); metalloaminopeptidase activity (23); metallodipeptidase activity (4)
